# PD147995

Organism: Homo sapiens
Source: Probes & Drugs

Targets (18):
- NLRP3 (NLR family pyrin domain containing 3): biochemical pActivity 5.21
- CASP3 (caspase 3): biochemical pActivity 4.38
- TDP2 (tyrosyl-DNA phosphodiesterase 2): biochemical pActivity 5.12
- CYP2C9 (cytochrome P450 family 2 subfamily C member 9): biochemical pActivity 4.85
- NSD2 (nuclear receptor binding SET domain protein 2): biochemical pActivity 6.26
- CYP3A4 (cytochrome P450 family 3 subfamily A member 4): biochemical pActivity 4.5
- SMN1 (survival of motor neuron 1, telomeric): biochemical pActivity 4.9
- RAB9A (RAB9A, member RAS oncogene family): biochemical pActivity 5.5
- BLM (BLM RecQ like helicase): biochemical pActivity 4.5
- APAF1 (apoptotic peptidase activating factor 1): biochemical pActivity 5.29
- RORC (RAR related orphan receptor C): biochemical pActivity 5.22
- NPC1 (NPC intracellular cholesterol transporter 1): biochemical pActivity 5.45
- CYP2C19 (cytochrome P450 family 2 subfamily C member 19): biochemical pActivity 5.35
- CYP1A2 (cytochrome P450 family 1 subfamily A member 2): biochemical pActivity 4.85
- SENP7 (SUMO specific peptidase 7): biochemical pActivity 5.42
- MAPT (microtubule associated protein tau): biochemical pActivity 4.95
- SENP6 (SUMO specific peptidase 6): biochemical pActivity 5.72
- SENP8 (SUMO peptidase family member, NEDD8 specific): biochemical pActivity 5.46
